# prcp

Organism: Homo sapiens
Source: Harmonizome dataset GeneRIF Biological Term Annotations
Set type: biological term
Association: gene-biological term associations from literature-supported statements describing functions of genes
Measurement: association by literature curation

prolylcarboxypeptidase (angiotensinase C). The protein encoded by this gene is a lysosomal prolylcarboxypeptidase, which cleaves C-terminal amino acids linked to proline in peptides such as angiotension II, III and des-Arg9-bradykinin. The cleavage occurs at acidic pH, but the enzyme activity is retained with some substrates at neutral pH. This enzyme has been shown to be an activator of the cell matrix-associated prekallikrein. The importance of angiotension II, one of the substrates of this enzyme, in regulating blood pressure and electrolyte balance suggests that this gene may be related to essential hypertension. Alternatively spliced transcript variants encoding distinct isoforms have been observed. [provided by RefSeq, Jul 2008] (NCBI Entrez Gene Database, 5547)

Genes (2):
PRCP CMA1
